Compound: 1,5-NAPHTHALENEDIAMINE
Species: Homo sapiens
Database: DGIdb

Targets (4):
- NFE2L2 (NFE2 like bZIP transcription factor 2): DTC
- HSD17B10 (hydroxysteroid 17-beta dehydrogenase 10): DTC
- AHR (aryl hydrocarbon receptor): DTC
- CYP3A4 (cytochrome P450 family 3 subfamily A member 4): DTC
